# cystic lymphangioma

Organism: Homo sapiens
Source: Harmonizome dataset DISEASES Text-mining Gene-Disease Association Evidence Scores
Set type: disease
Association: gene-disease associations from automated text-mining of biomedical literature
Measurement: association by text-mining

Genes (53):
- AFP (alpha fetoprotein)
- MAST4 (microtubule associated serine/threonine kinase family member 4)
- CHRNG (cholinergic receptor nicotinic gamma subunit)
- EIF3M (eukaryotic translation initiation factor 3 subunit M)
- HIRA (histone cell cycle regulator)
- DSCAM (DS cell adhesion molecule)
- CHRND (cholinergic receptor nicotinic delta subunit)
- RAPSN (receptor associated protein of the synapse)
- CLIC2 (CLIC family member 2)
- VEZF1 (vascular endothelial zinc finger 1)
- CHRNA1 (cholinergic receptor nicotinic alpha 1 subunit)
- OR5K1 (olfactory receptor family 5 subfamily K member 1)
- F8 (coagulation factor VIII)
- PROX1 (prospero homeobox 1)
- CHRNB1 (cholinergic receptor nicotinic beta 1 subunit)
- RAB23 (RAB23, member RAS oncogene family)
- CNTN1 (contactin 1)
- TAB1 (TGF-beta activated kinase 1 (MAP3K7) binding protein 1)
- DYRK1A (dual specificity tyrosine phosphorylation regulated kinase 1A)
- FOXF1 (forkhead box F1)
- ERCC6L (ERCC excision repair 6 like DNA helicase)
- PTPN11 (protein tyrosine phosphatase non-receptor type 11)
- DOK7 (docking protein 7)
- DYNLRB1 (dynein light chain roadblock-type 1)
- IKBKG (inhibitor of nuclear factor kappa B kinase regulatory subunit gamma)
- PAPPA (pappalysin 1)
- PDPN (podoplanin)
- GBE1 (1,4-alpha-glucan branching enzyme 1)
- ACHE (acetylcholinesterase (Yt blood group))
- SYNE1 (spectrin repeat containing nuclear envelope protein 1)
- FOXC2 (forkhead box C2)
- NIPBL (NIPBL cohesin loading factor)
- HBA1 (hemoglobin subunit alpha 1)
- UROS (uroporphyrinogen III synthase)
- HBA2 (hemoglobin subunit alpha 2)
- CALB2 (calbindin 2)
- VEGFC (vascular endothelial growth factor C)
- BCS1L (BCS1 ubiquinol-cytochrome c reductase complex chaperone)
- MAP2K1 (mitogen-activated protein kinase kinase 1)
- PTN (pleiotrophin)
- FLT4 (fms related receptor tyrosine kinase 4)
- ITGA5 (integrin subunit alpha 5)
- CD34 (CD34 molecule)
- LYVE1 (lymphatic vessel endothelial hyaluronan receptor 1)
- HLA-DMA (major histocompatibility complex, class II, DM alpha)
- MCM8 (minichromosome maintenance 8 homologous recombination repair factor)
- KLF10 (KLF transcription factor 10)
- MECOM (MDS1 and EVI1 complex locus)
- COL2A1 (collagen type II alpha 1 chain)
- NOTCH1 (notch receptor 1)
- THBS1 (thrombospondin 1)
- PDGFRB (platelet derived growth factor receptor beta)
- SRY (sex determining region Y)
